COMTD1 (Homo sapiens): relations recorded in MSigDB transcription factor motif sets

COMTD1 has its expression controlled by ESRRA; SF1; SP1.